Organism: Danio rerio
Source: Gene Ontology annotations
Aspect: biological process
Evidence codes: IBA biological aspect of ancestor; ISS sequence or structural similarity

Genes annotated directly (1):
- ephb3a (eph receptor B3a): involved in, ISS

Genes annotated directly: involved in, IBA (13):
clstn1, clstn2a, clstn2b, clstn3, lrrc4ba, lrrc4bb, slitrk1, slitrk2, slitrk3b, slitrk4, slitrk5b, slitrk6, srpx2

Further genes annotated to more specific terms (2):
tncb si:zfos-741a10.3

GO term: positive regulation of synapse assembly
Any process that activates, maintains or increases the frequency, rate or extent of synapse assembly, the aggregation, arrangement and bonding together of a set of components to form a synapse.
Identifier: GO:0051965
Synonyms: positive regulation of synapse biogenesis; positive regulation of synaptogenesis; up regulation of synapse assembly; up-regulation of synapse assembly; upregulation of synapse assembly
Parent terms: is a positive regulation of nervous system development; is a regulation of synapse assembly; is a positive regulation of cell junction assembly
Regulates: positively regulates synapse assembly
Child terms with annotated genes: positive regulation of synaptic assembly at neuromuscular junction (1); positive regulation of excitatory synapse assembly (1); positive regulation of inhibitory synapse assembly (1)
